Organism: Sus scrofa
Source: Gene Ontology annotations
Aspect: biological process
Evidence codes: IEA electronic annotation

Genes annotated directly (2):
- SLPI (secretory leukocyte peptidase inhibitor): involved in, IEA
- ST6GALNAC1 (ST6 N-acetylgalactosaminide alpha-2,6-sialyltransferase 1): involved in, IEA

Further genes annotated to more specific terms (71):
ZBED1 TMEM41B PPIB FASN SMARCA4 DDX3X HSPA8 EP300 LOC100154127 IGF2R F1RTW1 PPP1R15A CCNK PI4KA SMC6 TRIM11 TARDBP CCNT1 TFAP4 ZNF502 TRIM59 SP1 TRIM26 ZNF639 LEF1
ZDHHC20 TRIM25 LOC100519082 HMOX2 TMEFF1 PC PAIP1 FBXL2 PHB1 TBC1D20 SMARCB1 RRP1B CCL3L1 EEF1A1 LRRC19 TAF11 APCS STOM LOC100626247 RAB5A MID2 IFITM1 POU2F3 HMOX1 TRIM10
APOE LOC102161418 CX3CR1 CAV2 CDC42 FMR1 ZDHHC9 TRIM17 NLRP6 SNW1 HMGA2 CTDP1 LRRC15 PTX3 ANXA2 YTHDC2 A0A5G2QA15 CSF1R JUN PIK3C3 EEA1

GO term: host-mediated perturbation of symbiont process
The process in which an host alters or subverts a process in a symbiont organism. The symbiont is defined as the smaller of the organisms involved in a symbiotic interaction.
Identifier: GO:0051851
Synonyms: modulation by host of symbiont process
Parent terms: is a modulation of process of another organism
Child terms with annotated genes: host-mediated perturbation of viral process (53); host-mediated suppression of symbiont invasion (17); host-mediated modulation of intestinal microbiota composition (4)
